Disease: Chronic Periodontitis
Species: Rattus norvegicus
Database: Rat Genome Database disease ontology annotations
Description: Chronic inflammation and loss of PERIODONTIUM that is associated with the amount of DENTAL PLAQUE or DENTAL CALCULUS present. Chronic periodontitis occurs mostly in adults and was called adult periodontitis, but this disease can appear in young people.
Identifier: DOID:9001004
Synonyms: adult periodontitides; adult periodontitis; chronic periodontitides
Parent terms: is a periodontitis
Evidence codes: IDA direct assay; ISO sequence orthology

Genes annotated directly (29):
- Brinp3 (BMP/retinoic acid inducible neural specific 3): susceptibility, ISO PMID:25887438
- Ccl2 (C-C motif chemokine ligand 2): ISO PMID:20059422
- Ccl7 (C-C motif chemokine ligand 7): disease progression, ISO PMID:20151806
- Ccr2 (C-C motif chemokine receptor 2): ISO PMID:20059422
- Cxcl12 (C-X-C motif chemokine ligand 12): ISO from CTD PMID:20731768; ISO PMID:21382035
- Cxcr4 (C-X-C motif chemokine receptor 4): ISO PMID:21382035
- Dab2ip (DAB2 interacting protein): ISO PMID:25056994
- Dsc1 (desmocollin 1): ISO PMID:21382035
- Dsg1 (desmoglein 1): ISO PMID:21382035
- Esr1 (estrogen receptor 1): ISO PMID:15324358
- Gstm1 (glutathione S-transferase mu 1): ISO PMID:17524385
- Il10 (interleukin 10): ISO PMID:31055876
- Il1rl1 (interleukin 1 receptor-like 1): ISO PMID:25808546
- Il33 (interleukin 33): ISO PMID:25808546
- Itgb2 (integrin subunit beta 2): ISO PMID:21382035
- Kcnk1 (potassium two pore domain channel subfamily K member 1): ISO PMID:25056994
- Mir155 (microRNA 155): treatment, ISO PMID:29517812
- Mmp1 (matrix metallopeptidase 1): ISO PMID:22401717 | severity, ISO PMID:12622858
- Mmp2 (matrix metallopeptidase 2): ISO PMID:21382035 | treatment, IDA PMID:24820783
- Mmp9 (matrix metallopeptidase 9): treatment, IDA PMID:24820783
- Nes (nestin): ISO PMID:21382035
- Rac2 (Rac family small GTPase 2): ISO PMID:21382035
- Ripk3 (receptor-interacting serine-threonine kinase 3): ISO PMID:30814594
- Tlr2 (toll-like receptor 2): severity, ISO PMID:21848608
- Tlr3 (toll-like receptor 3): severity, ISO PMID:21848608
- Tlr4 (toll-like receptor 4): severity, ISO PMID:21848608
- Tlr9 (toll-like receptor 9): severity, ISO PMID:21848608
- Tnfsf11 (TNF superfamily member 11): ISO from CTD PMID:20731768
- Vdr (vitamin D receptor): susceptibility, ISO PMID:14572874

Shown not to apply (2):
- Esr1 : no association, ISO PMID:15324358
- Mmp1 : no association, ISO PMID:15312099
